GO term: purine nucleoside transmembrane transporter activity
Species: Gallus gallus
Database: Gene Ontology annotations
Description: Enables the transfer of a purine nucleoside, a purine base covalently bonded to a ribose or deoxyribose sugar, from one side of a membrane to the other.
Identifier: GO:0015211
Parent terms: is a nucleoside transmembrane transporter activity
Child terms with annotated genes: S-adenosyl-L-methionine:S-adenosyl-L-homocysteine antiporter activity (1)
Aspect: molecular function
Evidence codes: IEA electronic annotation

Genes annotated directly (1):
- SLC29A1 (solute carrier family 29 member 1): enables, IEA

Further genes annotated to more specific terms (1):
SLC25A26
